Relations of Homo sapiens DNAH3 in curated interaction databases, through Pathway Commons

DNAH3 interacts with ARRB1 (IntAct/BioGRID) [PMID 17620599]; DHRS2 (IntAct/BioGRID) [PMID 30021884]; EZH2 (BioGRID) [PMID 36517590]; HNRNPD (IntAct/BioGRID) [PMID 30021884]; MKI67 (IntAct/BioGRID) [PMID 26949251]; PLEC (IntAct/BioGRID) [PMID 30021884]; PXN (BIND) [PMID 15163412]; RNF123 (BioGRID) [PMID 29676528]; RSL1D1 (IntAct/BioGRID) [PMID 30021884].